Human metapneumovirus matrix protein (gene: M)
Homo sapiens, Enrichr library Virus-Host PPI P-HIPSTer 2020

Set type: human proteins that interact, or are predicted to interact, with a virus or viral protein
Resource: http://phipster.org/

Genes (9):
GRB2, STAT1, VHL, YWHAB, YWHAE, YWHAG, YWHAH, YWHAQ, YWHAZ
